Cell type: Isthmus, Skin
Species: Mus musculus
Database: singleCellBase
Papers: The aging skin microenvironment dictates stem cell behavior
Tissue: Skin

Markers, PMID 32094197 (5):
- Plet1 (placenta expressed transcript 1)
- Lrig1 (leucine-rich repeats and immunoglobulin-like domains 1)
- Gli1 (GLI-Kruppel family member GLI1)
- Gata6 (GATA binding protein 6)
- Lgr6 (leucine-rich repeat-containing G protein-coupled receptor 6)
